GO term: regulation of miRNA processing
Species: Canis lupus familiaris
Database: Gene Ontology annotations
Description: Any process that modulates the frequency, rate or extent of microRNA processing.
Identifier: GO:1903798
Synonyms: regulation of gene silencing by miRNA, production of miRNAs; regulation of microRNA-mediated gene silencing, production of microRNAs
Parent terms: is a regulation of regulatory ncRNA processing
Regulates: regulates miRNA processing
Child terms with annotated genes: negative regulation of miRNA processing (3); positive regulation of miRNA processing (4); regulation of pre-miRNA processing (3); regulation of primary miRNA processing (3)
Aspect: biological process
Evidence codes: IEA electronic annotation

Genes annotated directly (1):
- TARBP2 (TARBP2 subunit of RISC loading complex): involved in, IEA

Further genes annotated to more specific terms (7):
BCDIN3D, BMP4, DGCR8, TRUB1, STAT3, ZC3H10, TGFB1
